Organism: Homo sapiens
Source: Enrichr library Rummagene signatures
Set type: gene sets mined from supplementary tables of open-access papers
Resource: https://rummagene.com/

Labelled up (18):
ATP6V0E2 DLC1 GDF5 GNAO1 GSK3B IRS1 LPIN2 NCK2 NR2F1 PIP5K1C PKM PPARA PPARGC1A PPP1R9B RORA SOCS5 TRIB3 TSC2

Gene list: PMC9538974-JCB 202111137 TableS3.xlsx-AD16 EX527 Up Genes GO BP-Unnamed 45
Study: PMC9538974
